Organism: Gallus gallus
Source: Gene Ontology annotations
Aspect: biological process
Evidence codes: IEA electronic annotation

Genes annotated directly: involved in, IEA (9):
- A0A8V0Y409
- BNIP3 (BCL2 interacting protein 3)
- CYB5R4 (cytochrome b5 reductase 4)
- NCF1C (neutrophil cytosolic factor 1C pseudogene)
- NDUFS3 (NADH:ubiquinone oxidoreductase core subunit S3)
- NNT (nicotinamide nucleotide transhydrogenase)
- PLA2R1 (phospholipase A2 receptor 1)
- SESN1 (sestrin 1)
- SESN2 (sestrin 2)

Further genes annotated to more specific terms (34):
ACOX1, APOA4, C1orf106, CAT, CCS, CYBA, CYGB, DUOX1, GBE, GPX1, MB, NCF2, NCF4, NOS3, NOX1, NOX3, NOX4, NOX5, NOXA1, NOXO1, NQO1, PARK7, PRDX1, PRDX3, PXDN,
RAC1, SH3PXD2A, SH3PXD2B, SLC1A1, SOD1, SOD2, SOD3, TAFA4, TP53I3

GO term: reactive oxygen species metabolic process
The chemical reactions and pathways involving a reactive oxygen species, any molecules or ions formed by the incomplete one-electron reduction of oxygen. They contribute to the microbicidal activity of phagocytes, regulation of signal transduction and gene expression, and the oxidative damage to biopolymers.
Identifier: GO:0072593
Synonyms: reactive oxygen species metabolism; ROS metabolic process
Parent terms: is a metabolic process
Child terms with annotated genes: superoxide metabolic process (29); hydrogen peroxide metabolic process (9); reactive oxygen species biosynthetic process (3)
